EFNB1
Homo sapiens, Enrichr library BioPlex 2017

Set type: proteins that physically interact with the named protein or belong to its complex
Resource: http://bioplex.hms.harvard.edu/

Genes (19):
- HLA-DQA1 (major histocompatibility complex, class II, DQ alpha 1)
- ATP1B3 (ATPase Na+/K+ transporting subunit beta 3)
- CEACAM21 (CEA cell adhesion molecule 21)
- RGS3 (regulator of G protein signaling 3)
- ERGIC1 (endoplasmic reticulum-golgi intermediate compartment 1)
- PVR (PVR cell adhesion molecule)
- C16orf54 (chromosome 16 open reading frame 54)
- CDHR5 (cadherin related family member 5)
- HLA-DPA1 (major histocompatibility complex, class II, DP alpha 1)
- WDFY2 (WD repeat and FYVE domain containing 2)
- ZDHHC11 (zDHHC palmitoyltransferase 11)
- SLC39A4 (solute carrier family 39 member 4)
- TNFSF8 (TNF superfamily member 8)
- EFNB2 (ephrin B2)
- TSPAN5 (tetraspanin 5)
- SLC39A5 (solute carrier family 39 member 5)
- PICK1 (protein interacting with PRKCA 1)
- TMEM213 (transmembrane protein 213)
- PCDH12 (protocadherin 12)
